# adenosylmethionine decarboxylase activity

Organism: Sus scrofa
Source: Gene Ontology annotations
Aspect: molecular function
Evidence codes: IBA biological aspect of ancestor; IEA electronic annotation

Catalysis of the reaction: S-adenosyl-L-methionine + H+ = S-adenosylmethioninamine + CO2.

Genes annotated directly (2):
- A0A8W4FIZ9: enables, IEA; IBA
- AMD1 (adenosylmethionine decarboxylase 1): enables, IEA

Identifier: GO:0004014
Synonyms: adenosyl methionine decarboxylase activity
Parent terms: is a carboxy-lyase activity
